AFAP1L2 (Homo sapiens): relations recorded in curated interaction databases

AFAP1L2 interacts with ACD (IntAct/BioGRID) [PMID 21044950]; APP (BioGRID) [PMID 21832049]; ARIH2 (BioGRID) [PMID 35831314]; ATXN1L (BioGRID) [PMID 16713569]; BASP1 (BioGRID) [PMID 35831314]; DDX39A (BioGRID) [PMID 32393512]; NRAS (BioGRID) [PMID 30639242]; PIK3CA (IntAct) [PMID 34591642]; POT1 (IntAct/BioGRID) [PMID 21044950]; PRNP (BioGRID) [PMID 36543142]; RASA1 (HPRD) [PMID 17412687]; RNF123 (BioGRID) [PMID 29676528]; SH3PXD2A (BioGRID) [PMID 26446840]; SRC (BioGRID/HPRD) [PMID 17412687, 26446840]; TERF1 (IntAct/BioGRID) [PMID 21044950]; TERF2 (IntAct/BioGRID) [PMID 21044950]; TINF2 (IntAct/BioGRID) [PMID 21044950].